Organism: Rattus norvegicus
Source: Gene Ontology annotations
Aspect: biological process
Evidence codes: IEA electronic annotation; ISO sequence orthology; ISS sequence or structural similarity

Genes annotated directly (3):
- Cdk5rap3 (CDK5 regulatory subunit associated protein 3): involved in, ISS; ISO
- Chd5 (chromodomain helicase DNA binding protein 5): involved in, ISS; ISO
- Rpl11 (ribosomal protein L11): involved in, ISS; ISO

Genes annotated directly: involved in, ISO (10):
Cdkn2a, Fam193a, Hexim1, Kat5, Ppp1r15a, Rpl37, Rpl37l1, Rps15, Rps20, Smarca4

Genes annotated directly: involved in, IEA; ISO (4):
- Dvl2 (dishevelled segment polarity protein 2)
- Pdcd5 (programmed cell death 5)
- Pml (PML nuclear body scaffold)
- Rpl23 (ribosomal protein L23)

Genes annotated directly: involved in, IEA (4):
- Rpl37l2 (ribosomal protein L37 like 2)
- Rpl37l4 (ribosomal protein L37 like 4)
- LOC120097744 (60S ribosomal protein L37-like)
- Pdcd5l1 (programmed cell death 5 like 1)

Further genes annotated to more specific terms (25):
Ankrd1, Atm, Atr, Ddx5, Eef1e1, Eif5a, Hic1, Ing4, Knl1, Mir186, Msx1, Myc, Pla2r1, Pmaip1, Rpl26, Rps7, Sh3glb1, Spred1, Spred2, Steap3, Tp53bp1, Tp73, Ubb, Zfp385a, Znhit1

GO term: positive regulation of signal transduction by p53 class mediator
Any process that activates or increases the frequency, rate or extent of signal transduction by p53 class mediator.
Identifier: GO:1901798
Synonyms: up regulation of signal transduction by p53 class mediator; up-regulation of signal transduction by p53 class mediator; upregulation of signal transduction by p53 class mediator
Parent terms: is a regulation of signal transduction by p53 class mediator; is a positive regulation of intracellular signal transduction
Regulates: positively regulates signal transduction by p53 class mediator
Child terms with annotated genes: positive regulation of DNA damage response, signal transduction by p53 class mediator (15); positive regulation of intrinsic apoptotic signaling pathway by p53 class mediator (13)
